hsa-miR-93
Homo sapiens, Harmonizome dataset TargetScan Predicted Conserved microRNA Targets

microRNA 93. microRNAs (miRNAs) are short (20-24 nt) non-coding RNAs that are involved in post-transcriptional regulation of gene expression in multicellular organisms by affecting both the stability and translation of mRNAs. miRNAs are transcribed by RNA polymerase II as part of capped and polyadenylated primary transcripts (pri-miRNAs) that can be either protein-coding or non-coding. The primary transcript is cleaved by the Drosha ribonuclease III enzyme to produce an approximately 70-nt stem-loop precursor miRNA (pre-miRNA), which is further cleaved by the cytoplasmic Dicer ribonuclease to generate the mature miRNA and antisense miRNA star (miRNA*) products. The mature miRNA is incorporated into a RNA-induced silencing complex (RISC), which recognizes target mRNAs through imperfect base pairing with the miRNA and most commonly results in translational inhibition or destabilization of the target mRNA. The RefSeq represents the predicted microRNA stem-loop. [provided by RefSeq, Sep 2009] (NCBI Entrez Gene Database, 407050)

Link: http://www.targetscan.org/cgi-bin/targetscan/vert_70/targetscan.cgi?mirg=hsa-miR-93
Set type: microRNA
Association: target gene-microRNA associations predicted using conserved miRNA seed sequences
Measurement: association by computational motif search

Genes (1210):
JPT1, TRAPPC14, NKIRAS1, BTG3, PTHLH, EPHA4, FBXO48, DORIP1, FJX1, DDHD1, PKD2, ZNFX1, SEMA7A, PTPN4, PPP1R3B, PGM2L1, UEVLD, MASTL, SSH2, CENPQ, KIF23, SGTB, TGFBR2, CRY2, HAUS8,
DENND5B, TAOK3, CCL1, STRIP2, LYST, ANKRD29, EMSY, ZFYVE9, FGD4, GPR6, FRMD6, ISM2, E2F5, ZBTB18, RAB11FIP5, RSRP1, TRIP11, UNC80, LAMA3, HSPA8, ANO6, RGMB, DUSP2, SEMA4B, PTPDC1,
TRIM3, RASL11B, ARL1, MKNK2, RNF128, PFKP, SLAIN2, URI1, HBP1, FYCO1, FZD3, CHRM2, EZH1, DERL2, PBX3, VSX1, ZFYVE26, ATG16L1, CD69, CEP97, NAGK, TRIM36, TP73, ENPP5, IRF9,
PRRG1, SACS, XRN1, DDIAS, RGMA, PLEKHA3, NIN, NPLOC4, COX7A2L, ADGRD1, TNKS2, ITGB8, SLC22A23, ZNF148, POLR3G, FBXL5, ATL3, MFN2, BAMBI, MAP3K2, MAP3K5, ST8SIA2, CMTR2, COQ2, RPS6KA5,
HECTD2, CROT, DOCK4, SLC46A3, PPP3R1, MIMS1, TAOK2, AHNAK, ZNF597, CDC37L1, OXR1, CAPRIN2, GUCY1A1, TRIP10, RASD1, HSPA6, FAM13C, ZNF652, CTSA, PDCD1LG2, ANKRD52, FAM219B, NRIP3, REST, VANGL1,
ARHGAP26, PURB, ANKRD9, MYCN, FAM117B, EGLN3, GNB5, SLC25A27, APCDD1, RHOC, NABP1, BTBD10, MINK1, ETV1, ATP1A2, ZFAND4, TRPV6, ARHGEF10, MARCHF8, PTGR3, SH2D5, LIMA1, TCF7L1, SIK1, FGD5,
CCNG2, PRR15, C2CD2, L3MBTL3, NUP35, MCL1, RSRC2, OSR1, EFCAB14, SOS1, DRD1, TNFRSF21, ZFPM2, OSM, TMEM64, JAK1, TRAPPC10, PTPN3, RUFY2, ABHD5, USP31, MED12L, CALD1, PLS1, VASH2,
SSH1, FNDC3A, STC1, BRMS1L, SNX8, KMT2A, SLC16A6, GPR137C, NIBAN1, ATXN7L1, STK17B, HLF, MBD2, ARHGAP1, ARID4B, ZNF25, FBXO21, F3, TRIM37, ST6GALNAC3, USP3, CEP120, ANKRD50, PEX5L, AP2B1,
HEG1, EREG, PKD1, F2R, GABPB1, SYTL4, ZFYVE16, HMBOX1, EGLN1, KAT2B, LHX6, ITPRIPL2, ABCA1, VLDLR, RASSF2, ZBTB33, NR2C1, KMT2B, DSG4, OSBPL5, TTC39C, WFS1, BNIP2, USP28, SMOC2,
SMOC1, TIMM17A, WDR37, GIGYF1, TRIM66, ITFG1, CNOT7, GNPDA2, C2orf69, SAMD12, SRGAP1, STYX, ZBTB21, SLC2A4, HOXB13, PPP1R21, NTN4, NRP2, RRM2, FIBIN, SLC29A2, TMEM131L, ATAD2, ZNF2, KPNA2,
TWF1, PTGDR, CDC23, MOSMO, MAP3K9, U2SURP, CRIPT, B3GALT2, ZNF236, SLC16A9, LRCH1, UCP3, TMEM100, ZNF800, USP24, CD274, TANC1, PAK5, CXCL14, MEX3D, ARID4A, EXPH5, ARHGAP12, CC2D1A, HPS5,
UBE2J1, AEN, TAGAP, SRSF12, DAB2, MKRN1, ULK1, GAB1, FRZB, ZNF367, AMER2, SLITRK2, SLITRK3, ZNF532, BNIP3L, SAR1B, TOPORS, RETREG2, KIAA1191, CXCL8, MIDN, LRRC55, QKI, TSG101, DEDD,
ZBTB9, BAHD1, CFL2, GOSR1, PKNOX1, RRAGD, UNK, SORL1, SOCS6, ST6GALNAC6, RBL1, OTUD1, GMCL1, GRAMD1A, ZC3H7B, DLGAP1, SSX2IP, NCOA3, GNS, P2RX4, DNAJC16, TBC1D17, SMAD7, PHC3, KPNA3,
PIP4K2A, ZXDA, UBC, TMX3, NCKAP5, CORO2B, MMP24, CASP2, ZDHHC8, KIAA1671, TMEM25, ARHGEF3, SLC33A1, PPP1R15B, KLF11, CAPN15, ANKIB1, MSMO1, TLCD3A, ZNF512B, BMPR2, AFG1L, LRRC20, IGSF10, EPHA5,
CDCA7, FCHO2, CAMTA1, ADAM9, TBC1D15, TXNIP, DYNC1LI2, RAPGEF4, NPAS2, CAMK2N2, ORMDL3, NRSN1, NR4A2, INTS6, NCEH1, DPYSL2, PGBD5, ERC1, SINHCAF, KLHL28, CANT1, UBE2W, CDC40, RAP2C, ZDHHC1,
POPDC1, PPARA, MAPRE3, SOX4, GOLGA1, FOXL2, PRR16, SASH1, PAPOLA, PAPOLB, DIP2A, CEP128, EGR2, TGFB1I1, ARHGAP42, TBC1D10C, PBK, CNOT12, LAPTM4A, ACBD5, HS3ST5, CYBB, PDGFRA, ZNF217, NPAS3,
LAMP5, KLHL22, IQSEC2, TET1, SUCO, FAT4, CCDC71L, UBASH3A, STK38, MYO1D, RNF6, ELK3, CRCT1, CNN1, ASF1A, SERP1, TPRG1L, C9orf40, CPEB3, SLC17A7, ENTPD4, MAT2B, SYNE1, BCL6B, NPAT,
TMCC1, SLC40A1, RORC, KLHL20, IQSEC1, PIKFYVE, MFAP3L, ZSCAN20, HAS2, HIF1A, KCNJ8, TIAM1, IRAK4, RAB10, NANOS1, RELL1, ARAP2, HECA, ATG2B, MORF4L1, PGP, SLC41A1, METAP1, FRMD4B, UXS1,
PLEKHA8, BCL11B, UBE2Q2, GABBR1, RAB22A, STK11, EFCAB5, RSBN1, LDLR, ZHX2, ANKRD13C, REEP3, GIT2, CENPO, LPGAT1, MTURN, TUSC2, POLQ, ARHGEF18, SLC39A6, ORAI1, SQSTM1, PLAGL2, HABP4, ZNF280B,
ERI1, PAFAH2, NBL1, THRA, MICOS10-NBL1, SALL1, WDFY3, MMP2, GALNT10, DNAJB6, FGF5, NR4A3, TSHZ3, CHD5, CIT, PDE3B, DCUN1D3, TMEM245, DMTF1, BICD2, ZFP3, RBMS2, KIF5A, NDEL1, LDLRAD3,
TRIM8, RPA2, EIF5A2, RASL12, DDX5, IPO7, AKTIP, TAFA1, NEDD4L, RPS6KA6, NOL4, SIKE1, LMO3, CASP7, ZDHHC9, NBEA, JRKL, ISM1, COL4A1, CSGALNACT1, FAM13A, STAT3, TMEM168, CSNK1G1, TMUB2,
DENND10, PPP6C, SCD5, ZC3H12C, SAMTOR, ERICH3, FBXO39, KIAA0513, NEURL1B, KIF26B, MAP3K8, TP53INP1, FNDC3B, DPYSL5, CEP57, RAPGEFL1, QTMAN, TMEM123, MCC, PLSCR4, NR2C2, SNX9, RACGAP1, MAPRE1, PLEKHG1,
RUNDC1, NHLRC3, SOCS7, TBC1D9, SRCIN1, NHSL3, RBM20, FASTK, MAP3K12, RND3, FBXO31, MAP3K1, TMEM167A, FGF4, ARHGEF28, FOXJ3, RPS6KA1, EIF4G2, ARHGEF7, FOXQ1, SNX21, ST3GAL1, BHLHE41, USP6, BTBD7,
EPB41L5, PAM, SLC4A4, SLC45A4, RAB5B, PSD, ZNF362, RASGEF1A, LYSMD3, SOBP, SNX16, CHD9, ELK4, NCOR1, ZBTB44, RAB12, CCSER2, MECP2, KLF10, TXLNA, FBXW11, YTHDF3, PHTF2, DUSP8, PFN2,
LHX8, SCN1A, INO80, MAPK1, TMEM50B, KLF3, UBE3C, PITPNA, TIMP2, LIMK1, CHAF1A, LRIG1, MYNN, SUMF1, STK33, CRK, USP53, LASP1, GBF1, ELAVL2, B4GALT6, SRPK2, UBXN2A, PTPN21, MAPK9,
SYAP1, TMBIM6, POU6F1, DCAF8, FOXJ2, NEUROG1, NEK9, PIP4K2C, WDFY2, PPP6R2, RAPH1, AGFG2, PKN2, CRIM1, KMT2C, ATG14, FOXA1, TGOLN2, MYT1L, ERBB3, DPF3, FURIN, BBX, TSPAN9, RBL2,
UNKL, FXR1, USP32, CEP170, FAM117A, FAM199X, RNF38, CDKN1A, GLIS3, TNFAIP1, TNFSF11, FAM3C, SPOPL, COL4A3, NKX3-2, TLE4, CLIP4, TBL1X, PRR14L, RIMKLA, SMAD5, SMAD6, PAFAH1B2, USP37, GPD2,
RBM15B, TET3, CYBRD1, RPS6KA2, ARHGEF11, LDLRAP1, DCBLD2, NTRK3, MICAL3, E2F1, LRP1B, PPP2R2A, KRT81, VPS13C, ZBTB7A, RAPGEF5, HMGB3, EEA1, RIMS2, KCNMA1, APP, ATXN1L, ARL4C, IKZF4, HP1BP3,
ZBTB6, PTPRD, FRMD4A, ZNF70, CDH24, PXYLP1, SLC11A1, OCRL, UPF3A, RNF2, TMEM127, SCN2A, AJUBA, TNRC6B, ZBTB14, RABEP1, MCM3, FOXF1, DYNLT5, EPHA7, MAP7, ZFP91, DNAJB9, BICRAL, PPP6R3,
RETREG3, GID4, HYCC2, GCC2, ABCG4, FGD1, ZBTB4, TRPS1, PTEN, S1PR1, TBX3, CCND2, BNC2, YPEL4, MRTFB, ITGA4, AHRR, KLHL15, LRP8, KIF3B, BECN1, SS18L1, TRIM44, SFMBT1, TACC1,
RNF13, TOLLIP, CCNT2, PANK3, IL25, PKIA, UBQLN4, SLC24A2, SLC49A4, PFKFB3, MAP3K3, ZSCAN25, SEMA5A, FAM131B, SEPTIN2, TVP23B, SRGAP3, DPP3, EIF4H, CYP26B1, ARL4A, MAP3K11, FBXL3, RHO, RGL1,
MED17, GPR137B, YOD1, CX3CL1, WEE1, CUL3, RB1CC1, CAPRIN1, MARS1, MPDZ, ANKFY1, FAIM2, KLHL12, RAPGEF2, CHIC1, PHF1, ZFTA, DAPK2, ICMT, ADRA1B, ANKRD12, SLC39A9, WASF3, SIRT7, TNRC6C,
GGCX, JAZF1, PLCB1, WIPF2, SCAMP5, SCAMP2, CNNM3, SIPA1L3, RORA, TET2, EPHB4, UBASH3B, SMURF1, EHD3, ZNF202, PTGFRN, PTP4A2, PHLPP2, TRIOBP, PLA2G6, FAT2, XRRA1, ZNF704, MYF5, NEUROG2,
TBC1D8B, SFXN5, PLEKHO2, RAB11FIP4, MTMR2, NAA30, ELOA, ACSL4, OTUD3, ILDR1, CSRNP3, CAMTA2, CERS6, RBSN, FNBP1L, MAP3K14, SHOC2, HOOK3, JCAD, CMPK1, WAC, FMNL3, SPART, TADA2B, ACTR1A,
PAFAH1B1, ACAP2, ALDH1A3, GABBR2, RYBP, JOSD1, PANX2, SPTY2D1, FBXO41, AGO1, CDC25A, BMP2, TSC22D2, NHLH1, DNAJC27, ZNF385A, OGA, PTBP1, VEGFA, IRF1, PCBP2, FBXO28, APBB2, RAD23B, SLC36A1,
NHS, ZNF697, STX6, MBD5, TVP23C, CRAMP1, SULF1, DENND6A, MTMR3, TBC1D20, TAL1, ATG2A, CREBRF, EEIG1, DMRTA2, FZD7, AMPD3, NBEAL1, LITAF, ADAR, RUNX3, SH3BP5, CLUH, PREX1, UBFD1,
CELSR2, MBTPS1, ZBTB41, ACVR1B, YES1, CLOCK, C3orf38, ALX4, BCL2L11, TAPT1, RB1, SESN2, CACUL1, TP53INP2, TENM1, PRDM12, AKT3, ADIPOR2, KDM2A, SKI, CCDC25, AKAP11, MSL1, GMNC, CABLES1,
MIER2, SLC6A9, FAM168A, HCN4, MGLL, ATG7, LRP4, EFNB2, MARCHF6, ZBTB43, CRTC3, NKX2-2, CMTM4, GXYLT1, SYNRG, M6PR, VCL, PCDHAC2, PCDHAC1, PCDHA10, PCDHA11, PCDHA12, PCDHA13, RARB, TNRC6A,
FAF2, PLXNA1, ZFY, PCDHA2, PCDHA3, PCDHA1, PCDHA6, PCDHA7, PCDHA4, PCDHA5, PCDHA8, PCDHA9, CITED4, SYNM, FLT1, MAST3, AP3D1, GAREM1, PCMTD1, UBE2QL1, HS2ST1, VASP, MAPK4, PLAG1, DNM2,
CCND1, ITCH, IPMK, PPP2CA, FBXO10, SPRED1, PHF6, SOWAHC, MYLIP, FGF12, SP8, PARD6B, TNS1, COL19A1, PHAF1, SLC7A2, RUBCN, PSEN1, PLEKHM1, KDM6B, EFNB1, SIRPA, CNGB3, NUFIP2, FZD4,
SLC24A4, PRDM10, ZBTB47, MTSS2, ADAMTS5, STXBP5, ANKRD33B, CIC, NIBAN2, ZRANB1, SYT7, SV2B, TCF4, TPPP, IL17RD, DENND11, TRABD2B, FSTL4, GATAD2B, DEF8, CREB1, PTPRO, SH3PXD2A, POU2F1, YPEL2,
HAPSTR1, UBR5, HMGA2, FEM1C, BCR, PTPRJ, SLC9A2, RLIM, CCNJ, ITPKB, PRDM2, AFF1, USP54, ARSJ, SNTB2, SLC30A3, RBMS1, OSTM1, CNOT6L, TNFAIP3, CYLD, PDLIM5, NAV2, ADAMTSL2, MARCHF1,
ZMYM2, PHIP, SAMD8, IRF2BP2, NFAT5, UTP25, PIK3R1, A1CF, RPS6KA3, PLCXD3, DLC1, ATOH8, MID1, FOXK2, NAPEPLD, GLDN, IP6K1, KCNK10, ANKH, SMAD4, RPS6KA4, LCOR, KLF12, USP46, SHANK2,
TTC9, EPB41, TENT5C, PPARGC1B, DNAL1, SEMA4G, YPEL1, ABL2, ERO1B, WNK1, DYRK1A, MARK4, MYCL, CREB5, MTF1, PDK3, PPP2R3A, CYB561D1, FHIP2A, CADM2, DIP2C, PRKACB, PEAK1, PCYT1B, LYPD6,
ENTREP2, RNF4, ZNF618, RCOR1, CTDSPL2, RASSF3, UHMK1, AAK1, NFIB, VAV2, BCL2L2, APPL1, KCNJ10, TAOK1, E2F2, PRRG4, RUNX1, MYO5B, IL6ST, MBNL3, DOK6, GPC6, AEBP2, C6orf120, GDA,
DLGAP2, NACC2, LIF, MAPK1IP1L, SCML2, DSTYK, CDK6, ZNF862, EGR3, ZBTB8A, GRHL2, ZIC1, SNRK, SLC1A2, NSD2, PTGER3, PPM1A, ITPR2, SLC25A36, SLC4A7, ABHD2, USP13, SLC30A7, MLLT6, AFF2,
FRS2, NEUROD2, TTPAL, ATP2B2, RAB8B, SETD7, LUZP1, REPS2, ST8SIA3, WWC2, ASH1L, AK4, SLC5A3, ATXN1, PPARD, AFF4, XIAP, AKAP13, RAPGEF1, WNK3, IGF2BP1, TSHZ2, SPRY4, E2F3, RAB11FIP1,
USF3, MAP3K13, SCRT2, PRRX1, PGAP1, SERTAD2, MKLN1, MXD1, MIER3, MCF2L, SLC48A1, AFG2A, ARHGAP35, GDF11, PURA, CELF2, TANC2, TMEM135, C3orf70, THRB, PDPR, HDAC4, VAPA, TMTC1, ATP11A,
WDR82, KIAA0232, SYNCRIP, FAT3, CCDC50, KPNA4, XYLT1, ZMAT3, SENP5, INO80D
